# TG(22:1(13Z)/18:2(9Z,12Z)/20:2n6)

Organism: Homo sapiens
Source: Harmonizome dataset HMDB Metabolites of Enzymes
Set type: metabolite
Association: protein-metabolite associations by manual literature curation
Measurement: association by literature curation

Genes (34):
APOA1, APOA4, APOA5, APOB, APOC3, APOE, CD36, CEL, CES1, CETP, CPT1A, CPT1B, CPT2, DGAT1, DGAT2, LIPA, LIPC, LIPE, LIPF, LIPG, LPL, MGLL, MOGAT1, MOGAT2, MOGAT3,
MTTP, P4HB, PLB1, PNLIP, PNLIPRP1, PNLIPRP2, PNPLA3, PNPLA4, SLC27A1

Link: http://www.hmdb.ca/metabolites/HMDB51667
